# cataract 33

Organism: Rattus norvegicus
Source: Rat Genome Database disease ontology annotations
Evidence codes: ISO sequence orthology

A cataract that has material basis in homozygous mutation in the beaded filament structural protein-1 gene (BFSP1) on chromosome 20p12.

Genes annotated directly (2):
- Bfsp1 (beaded filament structural protein 1): ISO from CTD; ISO from OMIM; ISO from ClinVar PMID:12454043
- Esr1 (estrogen receptor 1): ISO PMID:12082175

Identifier: DOID:0110264
Synonyms: BFSP1-RELATED CONDITION; CATARACT 33, MULTIPLE TYPES; cortical cataract 33; CTRCT33
Parent terms: is a autosomal dominant disease; is a autosomal recessive disease; is a cataract
